Coffin-Siris syndrome
Saccharomyces cerevisiae S288C, Alliance of Genome Resources disease annotations

An autosomal dominant intellectual developmental disorder that is characterized by mental retardation associated with coarse facial features, hypertrichosis, sparse scalp hair, and hypoplastic or absent fifth fingernails or toenails.

Identifier: DOID:1925
Synonyms: Coffin Siris/intellectual disability; CSS; dwarfism-onychodysplasia; fifth digit syndrome; short stature-onychodysplasia
Parent terms: is a autosomal dominant intellectual developmental disorder; is a syndrome; is a hypertrichosis; is a Facies; is a Congenital Hand Deformities; is a Micrognathism; is a Multiple Abnormalities
Child terms with annotated genes: Coffin-Siris syndrome 3 (2); Coffin-Siris syndrome 4 (2); Coffin-Siris syndrome 8 (2); Coffin-Siris syndrome 11 (2)
Evidence codes: IEA electronic annotation

Associated genes (4):
- RSC6 (Rsc6p): implicated via orthology, IEA based on Bap60 (Dme)
- RSC8 (Rsc8p): implicated via orthology, IEA based on mor (Dme)
- SNF12 (Snf12p): implicated via orthology, IEA based on Bap60 (Dme)
- SWI3 (Swi3p): implicated via orthology, IEA based on mor (Dme)

Further genes annotated to more specific terms (4):
- SFH1 (Sfh1p)
- SNF2 (SWI/SNF catalytic subunit SNF2)
- SNF5 (Snf5p)
- STH1 (RSC chromatin remodeling complex ATPase subunit STH1)
